GO term: tRNA (guanine(26)-N2)-dimethyltransferase activity
Species: Saccharomyces cerevisiae S288C
Database: Gene Ontology annotations
Description: Catalysis of the reaction:guanosine(26) in tRNA + 2 S-adenosyl-L-methionine = 2 H+ + N(2)-dimethylguanosine(26) in tRNA + 2 S-adenosyl-L-homocysteine.
Identifier: GO:0160104
Synonyms: tRNA (guanine(26)-N(2))-dimethyltransferase activity; tRNA (guanosine(26)-N(2))-dimethyltransferase activity; tRNA (m(2)2G26)dimethyltransferase
Parent terms: is a N-methyltransferase activity; is a tRNA (guanine) methyltransferase activity
Aspect: molecular function
Evidence codes: EXP inferred from experiment; IBA biological aspect of ancestor; IEA electronic annotation

Genes annotated directly (1):
- TRM1 (tRNA (guanine26-N2)-dimethyltransferase): enables, EXP PMID:9801306; IEA; IBA
